Organism: Homo sapiens
Source: Harmonizome dataset PFOCR Pathway Figure Associations 2024
Set type: pathway
Association: protein-pathway associations extracted from figures in published literature
Measurement: association by literature curation

Genes (11):
- BRAF (B-Raf proto-oncogene, serine/threonine kinase)
- CBL (Cbl proto-oncogene)
- CS (citrate synthase)
- GRB2 (growth factor receptor bound protein 2)
- HRAS (HRas proto-oncogene, GTPase)
- KRAS (KRas proto-oncogene, GTPase)
- LSS (lanosterol synthase)
- RAF1 (Raf-1 proto-oncogene, serine/threonine kinase)
- SHOC2 (SHOC2 leucine rich repeat scaffold protein)
- SOS1 (SOS Ras/Rac guanine nucleotide exchange factor 1)
- SPRED1 (sprouty related EVH1 domain containing 1)

Gene list: PMC3058199__F6
Noonan syndrome and clinically related disorders (Pathway Figure Optical Character Recognition, )
Study: PMC3058199
Link: https://pfocr.wikipathways.org/figures/PMC3058199__F6.html
